Structure: mc3DL
Species: Caenorhabditis elegans
Database: WormBase anatomy annotations
Description: Pharyngeal marginal cell
Identifier: WBbt:0004295
Parent terms: is a mc3 precursor

Genes expressed here (1):
- glna-1 (glutaminase): WBPaper00005281
